# GGGGUGG

Organism: Homo sapiens
Source: miEAA, miRBase Seed family mature

microRNAs (2):
hsa-miR-4651, hsa-miR-608
